Organism: Mus musculus
Source: Alliance of Genome Resources curated wild-type expression
Aspect: anatomical structure

Genes expressed here (12):
- Zfp503 (zinc finger protein 503): (TS20, RNA in situ) PMID:35175194
- Ebf1 (early B cell factor 1): (TS20, RNA in situ) PMID:35175194
- Aldh1a3 (aldehyde dehydrogenase family 1, subfamily A3): (TS20, RNA in situ) PMID:35175194
- Stmn2 (stathmin-like 2): (TS20, RNA in situ) PMID:35175194
- Ina (internexin neuronal intermediate filament protein, alpha): (TS20, RNA in situ) PMID:35175194
- Tubb3 (tubulin, beta 3 class III): (TS20, RNA in situ) PMID:35175194; (TS22, RNA in situ) PMID:35175194
- Mpped2 (metallophosphoesterase domain containing 2): (TS20, RNA in situ) PMID:35175194
- Mllt11 (myeloid/lymphoid or mixed-lineage leukemia; translocated to, 11): (TS21, immunohistochemistry) PMID:24839873
- Zfhx3 (zinc finger homeobox 3): (TS20, RNA in situ) PMID:35175194
- Mapt (microtubule-associated protein tau): (TS22, RNA in situ) PMID:35175194; (TS20, RNA in situ) PMID:35175194
- Dcx (doublecortin): (TS20, RNA in situ) PMID:35175194
- Nrp2 (neuropilin 2): (TS20, RNA in situ) PMID:35175194

Structure: lateral ganglionic eminence marginal zone
Identifier: EMAPA:38304
Parent terms: is a ganglionic eminence marginal zone; part of lateral ganglionic eminence
